overhydrated hereditary stomatocytosis
Drosophila melanogaster, Alliance of Genome Resources disease annotations

A macrocytic anemia characterized by macrocytic hemolytic anemia and monovalent cation leak from red blood cells that has material basis in heterozygous mutation in the RHAG gene on chromosome 6p12.3.

Identifier: DOID:0111562
Synonyms: OHS; OHST; potassium-sodium disorder of erythrocyte; Stomatocytosis I
Parent terms: is a autosomal dominant disease; is a macrocytic anemia; is a congenital hemolytic anemia; is a inherited metabolic disorder; is a Acid-Base Imbalance
Evidence codes: IEA electronic annotation

Associated genes (1):
- Rh50 (Rh50): implicated via orthology, IEA based on RHAG (Hsa)
